Organism: Saccharomyces cerevisiae S288C
Source: Saccharomyces Genome Database phenotype annotations

Genes whose perturbation gives this phenotype (46):
- GCN2 (serine/threonine-protein kinase GCN2): null, homozygous diploid, systematic mutation set PMID:24360837
- OPI8 (Dubious open reading frame; unlikely to encode a functional protein, based on available experimental and comparative sequence data; partially overlaps verified gene DID2/YKR035W-A): null, homozygous diploid, systematic mutation set PMID:24360837
- VMA4 (H(+)-transporting V1 sector ATPase subunit E): null, heterozygous diploid, systematic mutation set PMID:24360837
- GCS1 (GTPase-activating protein GCS1): null, homozygous diploid, systematic mutation set PMID:24360837
- PEP12 (SNAP receptor PEP12): null, homozygous diploid, systematic mutation set PMID:24360837
- VAC7 (Vac7p): null, homozygous diploid, systematic mutation set PMID:24360837
- YDR008C: null, homozygous diploid, systematic mutation set PMID:24360837
- VPS24 (ESCRT-III subunit protein VPS24): null, homozygous diploid, systematic mutation set PMID:24360837
- SWA2 (auxilin-like protein SWA2): null, homozygous diploid, systematic mutation set PMID:24360837
- VPS4 (AAA family ATPase VPS4): null, homozygous diploid, systematic mutation set PMID:24360837
- VMA10 (H(+)-transporting V1 sector ATPase subunit G): null, heterozygous diploid, systematic mutation set PMID:24360837
- DID2 (Did2p): null, homozygous diploid, systematic mutation set PMID:24360837
- GCN4 (amino acid starvation-responsive transcription factor GCN4): null, homozygous diploid, systematic mutation set PMID:24360837
- ANY1 (Any1p): null, homozygous diploid, systematic mutation set PMID:24360837
- VPS9 (guanine nucleotide exchange factor VPS9): null, homozygous diploid, systematic mutation set PMID:24360837
- SRN2 (ESCRT-I subunit protein SRN2): null, homozygous diploid, systematic mutation set PMID:24360837
- PMA1 (H(+)-exporting P2-type ATPase PMA1): null, heterozygous diploid, systematic mutation set PMID:24360837
- SNF7 (ESCRT-III subunit protein SNF7): null, heterozygous diploid, systematic mutation set PMID:24360837
- SIN3 (transcriptional regulator SIN3): null, homozygous diploid, systematic mutation set PMID:24360837
- DFG5 (putative mannan endo-1,6-alpha-mannosidase): null, homozygous diploid, systematic mutation set PMID:24360837
- MVB12 (ubiquitin-binding ESCRT-I subunit protein MVB12): null, homozygous diploid, systematic mutation set PMID:24360837
- PEP7 (phosphatidylinositol-3-phosphate binding protein): null, homozygous diploid, systematic mutation set PMID:24360837
- ARO3 (3-deoxy-7-phosphoheptulonate synthase ARO3): null, homozygous diploid, systematic mutation set PMID:24360837
- YOR331C: null, heterozygous diploid, systematic mutation set PMID:24360837
- UBP3 (mRNA-binding ubiquitin-specific protease UBP3): null, homozygous diploid, systematic mutation set PMID:24360837
- VMA3 (H(+)-transporting V0 sector ATPase subunit c): null, heterozygous diploid, systematic mutation set PMID:24360837
- SET6 (Set6p): null, heterozygous diploid, systematic mutation set PMID:24360837
- VPS21 (Rab family GTPase VPS21): null, homozygous diploid, systematic mutation set PMID:24360837
- YEL045C: null, homozygous diploid, systematic mutation set PMID:24360837
- ARO5 (Aro5p): null, homozygous diploid, systematic mutation set PMID:24360837
- VPS27 (ESCRT-0 subunit protein VPS27): null, homozygous diploid, systematic mutation set PMID:24360837
- TRP4 (anthranilate phosphoribosyltransferase): null, homozygous diploid, systematic mutation set PMID:24360837
- VPS28 (ESCRT-I subunit protein VPS28): null, homozygous diploid, systematic mutation set PMID:24360837
- MRF1 (Mrf1p): null, heterozygous diploid, systematic mutation set PMID:24360837
- YNR005C: null, homozygous diploid, systematic mutation set PMID:24360837
- VPS8 (CORVET complex membrane-binding subunit VPS8): null, homozygous diploid, systematic mutation set PMID:24360837
- VMA5 (H(+)-transporting V1 sector ATPase subunit C): null, heterozygous diploid, systematic mutation set PMID:24360837
- TRP1 (phosphoribosylanthranilate isomerase TRP1): null, homozygous diploid, systematic mutation set PMID:24360837
- STP22 (ubiquitin-binding ESCRT-I subunit protein STP22): null, homozygous diploid, systematic mutation set PMID:24360837
- URA4 (dihydroorotase): null, homozygous diploid, systematic mutation set PMID:24360837
- VMA2 (H(+)-transporting V1 sector ATPase subunit B): null, heterozygous diploid, systematic mutation set PMID:24360837
- VPS60 (Vps60p): null, homozygous diploid, systematic mutation set PMID:24360837
- BRE5 (Bre5p): null, homozygous diploid, systematic mutation set PMID:24360837
- VPS51 (Vps51p): null, homozygous diploid, systematic mutation set PMID:24360837
- VTA1 (Vta1p): null, homozygous diploid, systematic mutation set PMID:24360837
- VMA1 (H(+)-transporting V1 sector ATPase subunit A): null, heterozygous diploid, systematic mutation set PMID:24360837

Phenotype: resistance to chemicals: decreased (cleisthantin derivative)
Parent terms: is a resistance to chemicals: decreased
